BL4374 (PAPOLA)
Homo sapiens, Harmonizome dataset NURSA Protein Complexes

Set type: protein complex
Association: protein-protein complex associations by identification of protein in complex recovered using IP-MS
Measurement: protein complex by immuno-precipitation followed by mass spectrometry

Genes (31):
ANAPC5, ANAPC7, CDC23, CDC27, DDX17, DSG1, DYNC1LI2, ENO1, EP300, FLNA, HSPA1B, HSPA2, HSPA5, HSPA6, INPPL1, LMNA, MTREX, NUMA1, PAPOLA, PAPOLB, PAPOLG, PCBP1, STK4, TOP2A, TUBA3E,
TUBB, TUBB2A, TUBB6, UBQLN4, UBR5, ZFC3H1
